Organism: Homo sapiens
Source: Harmonizome dataset GeneRIF Biological Term Annotations
Set type: biological term
Association: gene-biological term associations from literature-supported statements describing functions of genes
Measurement: association by literature curation

Genes (140):
- MTR (5-methyltetrahydrofolate-homocysteine methyltransferase)
- TBX5 (T-box transcription factor 5)
- HFE (homeostatic iron regulator)
- IL18 (interleukin 18)
- NPPB (natriuretic peptide B)
- MGP (matrix Gla protein)
- APOA4 (apolipoprotein A4)
- PLAT (plasminogen activator, tissue type)
- CDKN2A (cyclin dependent kinase inhibitor 2A)
- IL1RN (interleukin 1 receptor antagonist)
- NOD2 (nucleotide binding oligomerization domain containing 2)
- ACE (angiotensin I converting enzyme)
- SELP (selectin P)
- CXCL12 (C-X-C motif chemokine ligand 12)
- PPARG (peroxisome proliferator activated receptor gamma)
- LEP (leptin)
- GSTM1 (glutathione S-transferase mu 1)
- TAB2 (TGF-beta activated kinase 1 (MAP3K7) binding protein 2)
- GP1BA (glycoprotein Ib platelet subunit alpha)
- VAMP8 (vesicle associated membrane protein 8)
- GJA5 (gap junction protein alpha 5)
- VKORC1 (vitamin K epoxide reductase complex subunit 1)
- LPL (lipoprotein lipase)
- CD28 (CD28 molecule)
- NOS1AP (nitric oxide synthase 1 adaptor protein)
- ANGPTL4 (angiopoietin like 4)
- TMPRSS6 (transmembrane serine protease 6)
- MIR2909 (microRNA 2909)
- FABP3 (fatty acid binding protein 3)
- CYP4F2 (cytochrome P450 family 4 subfamily F member 2)
- THBS1 (thrombospondin 1)
- MPO (myeloperoxidase)
- HEY2 (hes related family bHLH transcription factor with YRPW motif 2)
- CRP (C-reactive protein)
- STN1 (STN1 subunit of CST complex)
- NEWENTRY
- FADS1 (fatty acid desaturase 1)
- ADH1C (alcohol dehydrogenase 1C (class I), gamma polypeptide)
- GCKR (glucokinase regulator)
- GHRL (ghrelin and obestatin prepropeptide)
- IL1B (interleukin 1 beta)
- ABCB1 (ATP binding cassette subfamily B member 1)
- SERPINE1 (serpin family E member 1)
- HLA-DRB1 (major histocompatibility complex, class II, DR beta 1)
- LDLR (low density lipoprotein receptor)
- AGT (angiotensinogen)
- LPA (lipoprotein(a))
- VEGFA (vascular endothelial growth factor A)
- PITX2 (paired like homeodomain 2)
- CDKN2B-AS1 (CDKN2B and CDKN2A antisense cis and trans regulatory RNA 1)
- IL1A (interleukin 1 alpha)
- PLA2G7 (phospholipase A2 group VII)
- CD36 (CD36 molecule (CD36 blood group))
- ESR1 (estrogen receptor 1)
- RYR3 (ryanodine receptor 3)
- NFKB1 (nuclear factor kappa B subunit 1)
- CCR5 (C-C motif chemokine receptor 5)
- PDE4D (phosphodiesterase 4D)
- ICAM1 (intercellular adhesion molecule 1)
- HOMEZ (homeobox and leucine zipper encoding)
- HOXC5 (homeobox C5)
- TNFRSF1A (TNF receptor superfamily member 1A)
- GATA4 (GATA binding protein 4)
- AGER (advanced glycosylation end-product specific receptor)
- FGB (fibrinogen beta chain)
- F12 (coagulation factor XII)
- ALOX5AP (arachidonate 5-lipoxygenase activating protein)
- NOS1 (nitric oxide synthase 1)
- FOXO3 (forkhead box O3)
- GCH1 (GTP cyclohydrolase 1)
- KIF6 (kinesin family member 6)
- TNF (tumor necrosis factor)
- CD14 (CD14 molecule)
- NKX2-5 (NK2 homeobox 5)
- PROCR (protein C receptor)
- ANGPT2 (angiopoietin 2)
- LIPC (lipase C, hepatic type)
- CETP (cholesteryl ester transfer protein)
- IL10 (interleukin 10)
- LTA (lymphotoxin alpha)
- RETN (resistin)
- CBS (cystathionine beta-synthase)
- MMP9 (matrix metallopeptidase 9)
- C3 (complement C3)
- LTBP1 (latent transforming growth factor beta binding protein 1)
- HSPA1A (heat shock protein family A (Hsp70) member 1A)
- HHEX (hematopoietically expressed homeobox)
- ACTC1 (actin alpha cardiac muscle 1)
- ENPP1 (ectonucleotide pyrophosphatase/phosphodiesterase 1)
- MTHFR (methylenetetrahydrofolate reductase)
- NR1H3 (nuclear receptor subfamily 1 group H member 3)
- CITED2 (Cbp/p300 interacting transactivator with ED-rich tail 2)
- APOA5 (apolipoprotein A5)
- ABCA1 (ATP binding cassette subfamily A member 1)
- APOE (apolipoprotein E)
- MIF (macrophage migration inhibitory factor)
- SLCO1B1 (solute carrier organic anion transporter family member 1B1)
- IL6 (interleukin 6)
- CHI3L1 (chitinase 3 like 1)
- SOD2 (superoxide dismutase 2)
- CYBA (cytochrome b-245 alpha chain)
- PON2 (paraoxonase 2)
- TCF21 (transcription factor 21)
- CFH (complement factor H)
- TERC (telomerase RNA component)
- FOXO1 (forkhead box O1)
- CHD5 (chromodomain helicase DNA binding protein 5)
- SELE (selectin E)
- APOM (apolipoprotein M)
- PON1 (paraoxonase 1)
- IGF1 (insulin like growth factor 1)
- MTRR (5-methyltetrahydrofolate-homocysteine methyltransferase reductase)
- NOS3 (nitric oxide synthase 3)
- F7 (coagulation factor VII)
- CCR2 (C-C motif chemokine receptor 2)
- CDKN2B (cyclin dependent kinase inhibitor 2B)
- ADRB3 (adrenoceptor beta 3)
- IRS2 (insulin receptor substrate 2)
- ATP5IF1 (ATP synthase inhibitory factor subunit 1)
- VWF (von Willebrand factor)
- FCGR3A (Fc gamma receptor IIIa)
- F2RL2 (coagulation factor II thrombin receptor like 2)
- NES (nestin)
- NOS2 (nitric oxide synthase 2)
- ISL1 (ISL LIM homeobox 1)
- HP (haptoglobin)
- ADIPOQ (adiponectin, C1Q and collagen domain containing)
- GSTT1 (glutathione S-transferase theta 1)
- ARL15 (ARF like GTPase 15)
- GSTP1 (glutathione S-transferase pi 1)
- MTTP (microsomal triglyceride transfer protein)
- IFNG (interferon gamma)
- ITGB3 (integrin subunit beta 3)
- IL4 (interleukin 4)
- C1QTNF1 (C1q and TNF related 1)
- LIPG (lipase G, endothelial type)
- SELENOS (selenoprotein S)
- CHD7 (chromodomain helicase DNA binding protein 7)
- AGTR1 (angiotensin II receptor type 1)
- GDF15 (growth differentiation factor 15)

Set: chd
